Gene set: RNA polymerase III activity
Species: Homo sapiens
Database: Harmonizome dataset GO Molecular Function Annotations 2023
Description: Catalysis of the reaction: nucleoside triphosphate + RNA(n) = diphosphate + RNA(n+1). Utilizes a DNA template that contains an RNA polymerase III specific promoter to direct initiation and catalyses DNA-template-directed extension of the 3'-end of an RNA strand by one nucleotide at a time. Can initiate a chain 'de novo'. (Gene Ontology, GO_0001056)
Link: http://amigo.geneontology.org/amigo/term/GO:0001056
Set type: molecular function
Association: gene-molecular function associations from curated gene annotations
Measurement: association by literature curation

Genes (16):
- CRCP (CGRP receptor component)
- POLR1C (RNA polymerase I and III subunit C)
- POLR1D (RNA polymerase I and III subunit D)
- POLR2E (RNA polymerase II, I and III subunit E)
- POLR2F (RNA polymerase II, I and III subunit F)
- POLR2H (RNA polymerase II, I and III subunit H)
- POLR2K (RNA polymerase II, I and III subunit K)
- POLR2L (RNA polymerase II, I and III subunit L)
- POLR3A (RNA polymerase III subunit A)
- POLR3B (RNA polymerase III subunit B)
- POLR3C (RNA polymerase III subunit C)
- POLR3D (RNA polymerase III subunit D)
- POLR3E (RNA polymerase III subunit E)
- POLR3F (RNA polymerase III subunit F)
- POLR3H (RNA polymerase III subunit H)
- POLR3K (RNA polymerase III subunit K)
